# Butyrate Metabolism

Organism: Homo sapiens
Source: PathWhiz, Enrichment Map gene sets

Genes (7):
ACADS, ACAT1, ACSM1, ECHS1, HADH, HMGCL, OXCT1

Identifier: PW000014
